xenobiotic transport
Rattus norvegicus, Gene Ontology annotations

The directed movement of a xenobiotic into, out of or within a cell, or between cells, by means of some agent such as a transporter or pore. A xenobiotic is a compound foreign to the organism exposed to it. It may be synthesized by another organism (like ampicilin) or it can be a synthetic chemical.

Identifier: GO:0042908
Parent terms: is a transport
Child terms with annotated genes: xenobiotic transmembrane transport (14); xenobiotic export from cell (13); xenobiotic transport across blood-nerve barrier (1); xenobiotic transport across blood-brain barrier (8)
Aspect: biological process
Evidence codes: IBA biological aspect of ancestor; IDA direct assay; IEA electronic annotation; IMP mutant phenotype; ISO sequence orthology; ISS sequence or structural similarity

Genes annotated directly (9):
- Slc7a5 (solute carrier family 7 member 5): involved in, IEA; ISO
- Slc22a2 (solute carrier family 22 member 2): involved in, IDA (has target start location external side of plasma membrane; has target end location cytoplasmic side of plasma membrane; has input N-methyl-4-phenylpyridinium; part of cellular detoxification; has target start location external side of plasma membrane) PMID:20924140; IMP (occurs in epithelial cell of proximal tubule; has input ochratoxin A) PMID:30120945; ISO
- Slc22a18 (solute carrier family 22, member 18): involved in, IEA; ISO
- Nr1i2 (nuclear receptor subfamily 1, group I, member 2): involved in, ISS; IEA; ISO
- Abca3 (ATP binding cassette subfamily A member 3): involved in, ISS; IEA; ISO
- Slc2a1 (solute carrier family 2 member 1): involved in, IDA PMID:17064664
- Slc22a1 (solute carrier family 22 member 1): involved in, IEA; ISO
- Abcc1 (ATP binding cassette subfamily C member 1): involved in, IMP PMID:12893836; IBA; IEA; ISO
- Slc31a1 (solute carrier family 31 member 1): involved in, ISS; ISO

Genes annotated directly: involved in, IEA (10):
- Slc43a3 (solute carrier family 43, member 3)
- Ralbp1l1 (ralA binding protein 1 like 1)
- Abcb5 (ATP binding cassette subfamily B member 5)
- Abcg3l3 (ATP-binding cassette, subfamily G (WHITE), member 3-like 3)
- LOC134480646 (multidrug resistance-associated protein 1-like)
- Ralbp1l3 (ralA binding protein 1 like 3)
- Slc22a6 (solute carrier family 22 member 6)
- Abcc4 (ATP binding cassette subfamily C member 4)
- Abcc10 (ATP binding cassette subfamily C member 10)
- Slc22a8 (solute carrier family 22 member 8)

Genes annotated directly: involved in, ISO (7):
Slc22a3, Gja1, Abcc5, Abca8, Slc15a2, Abcc3, Slc47a1

Genes annotated directly: acts upstream of or within, ISO (10):
- Abcb1a (ATP binding cassette subfamily B member 1A)
- Abcb1b (ATP-binding cassette, sub-family B member 1B)
- Abcc2 (ATP binding cassette subfamily C member 2)
- Abcg1 (ATP binding cassette subfamily G member 1)
- Abcg2 (ATP binding cassette subfamily G member 2)
- Cyp3a9 (cytochrome P450, family 3, subfamily a, polypeptide 9)
- Egfr (epidermal growth factor receptor)
- Fabp1 (fatty acid binding protein 1)
- Slco1b2 (solute carrier organic anion transporter family member 1B2)
- Slco2b1 (solute carrier organic anion transporter family, member 2b1)

Further genes annotated to more specific terms (16):
Abcb11, Abcc6, Abcg3l2, Abcg3l4, Atp8b1, Atraid, Cdc50a, Cldn1, Gbp6, Oscp1, Ralbp1, Slc17a3, Slc19a1, Slc37a3, Slc47a2, Syt1
